Gene list: endocardial cushion formation (GO:0003272)
Species: Danio rerio
Database: FishEnrichr library GO Biological Process GeneRIF
Set type: genes linked to the term through PubMed papers that mention both

Genes (10):
fbn3, tmsb4x, cemip2, crip2, bmp4, 192346, npnta, nr2f1a, has2, actc2
